Set: tongue cancer cell
Species: Homo sapiens
Database: Harmonizome dataset TISSUES Text-mining Tissue Protein Expression Evidence Scores
Description: Malignancy of the tongue, squamous cell carcinoma of the tongue. (BRENDA Tissue and Enzyme Source Ontology, BTO_0004976)
Set type: tissue
Association: protein-tissue associations from automated text-mining of biomedical literature
Measurement: association by text-mining

Genes (209):
MAU2, NPRL2, ENDOG, CENPH, MED19, RRAD, MIR25, E2F6, MIR15B, DDIT3, TNKS, KLK10, E2F5, MMP2, MMP14, FOXC1, E2F3, ROBO1, PDCD4, EGFR, SFN, E2F4, SERPINB3, PRSS1, CASP3,
MMP9, IL32, ANGPTL4, MMP25, BAX, KRT10, ADAM10, HIF1A, GDF15, SRSF1, CRADD, ANXA5, BIRC5, CDC25C, BMI1, XRCC6, DSP, ILK, CA9, ATF4, MMP10, PLAU, MIR21, CAB39L, MMP1,
AKT1, PYM1, PRKDC, ATR, PTEN, LAMC1, CCL23, LDHA, TP53, TIMP3, IRS2, SP1, TPD52L2, TIMP1, MMP8, IGF1R, MKI67, CLDN7, HDAC1, AIFM1, CDH2, MIR346, GRM5, CASP9, FOXO1,
PPOX, GALNT2, MAP3K3, CDC27, CPOX, TIMP2, MIR27B, G3BP1, MIR19A, EGFL7, ONECUT3, CDH1, PTTG1, RALB, VEGFC, BMF, FUCA1, RGS1, TPD52, TLN1, ABCC5, MAP3K7, CDKN1A, COMMD9, RAD21,
BCL2L1, SUV39H1, FECH, CCND1, RACK1, RHOA, EPAS1, CASP10, TPT1, BBC3, ETS1, ISCA2, APIP, EP300, COQ6, PTGS2, SAA2, CDC25B, FOXP1, CHPF, CCNE1, CASP8, FJX1, BLCAP, WEE1,
ING5, ABCD4, MMP7, DNAJB1, CHEK1, SOS1, RPTOR, LAMA2, IGFBP6, BATF2, IL22, ROCK1, ATG5, UBE2E3, CCNB1, STAT3, ZNF410, PARP1, MT4, KIF2C, PLCG1, MTUS1, H2AC20, H2AC18, H2AC19,
RLN1, TRIM44, JDP2, TPM3, TUBA1A, PPFIA1, ITGA6, JUND, PHLDA1, CD109, BSG, SKP2, LTBP3, ACYP1, LTBP2, TSPO, GSTM2, NDUFS3, PPARA, PDHX, MIR222, JUN, SLC1A1, CDK1, CCNA1,
MYO6, CD274, BECN1, COL18A1, TXN, MDM2, ETV4, MAPK3, RIPK4, RALA, FLT4, IFNA1, GSTP1, HDAC9, HDAC2, TPM1, HSP90AA1, GOLPH3, MCRIP2, SASH1, IKBKB, MAPK8, CSN1S1, TNFSF10, IGFBP5,
NFKBIA, SRC, ANG, RAC2, TWIST1, SAA1, VEGFA, ANXA1, TBP
